Dysseborrheic dermatitis
Homo sapiens, Enrichr library DisGeNET

Set type: genes associated with a disease
Resource: https://www.disgenet.org

Genes (17):
ARVCF, BTD, COMT, GP1BB, HIRA, HPGD, JMJD1C, MCCC2, RBM8A, RREB1, SEC24C, SLCO2A1, TBX1, TMC6, TMC8, UFD1, ZNF750
